Gene set: Esophagus - Gastroesophageal Junction Male 30-39
Species: Homo sapiens
Database: Enrichr library GTEx Tissues V8 2023
Set type: genes expressed above or below average in a tissue or tissue sample
Resource: https://gtexportal.org/home/

Up-regulated or higher (89):
ADCY5, ANKS1A, ANTXR2, ARHGAP10, ARMC9, BTC, CACNA1H, CACNB2, CALD1, CHRM3, CNTNAP3, CNTNAP3B, COL4A5, COL4A6, CYSLTR1, DAAM2, DGKG, DHX35, DNAH11, DPYSL3, EML1, EPHA7, ERVFRD-1, FBXO30, FGL2,
FLNA, FOXF2, FOXP1, GPC4, GRPR, HDAC9, HIF3A, HOXA2, HOXA4, HOXB3, HOXB4, HPSE2, IGSF9B, KANK2, KCNMA1, KCNMB1, KCNQ4, KIAA0753, KLHL42, LSM11, MAGEB17, MEIS1, MRGPRF, MYH11, MYLK,
MYOC, NKX6-1, NRP2, NTN1, OCRL, P2RY14, PALLD, PARVA, PDZRN3, PGM5, PLEKHO1, PPP1R12A, PRDM8, PRUNE2, RBPMS, RGMB, RGS2, RSPO2, RSPO3, S1PR3, SACK1D, SCUBE1, SELENOM, SEMA3A, SEMA3E,
SETD1B, SLC2A12, SLITRK3, SMTN, SORBS1, STON1, SYNM, TACR2, TGFB1I1, TOX2, TTC23, VIPR2, WLS, ZHX3
